Phenotype: respiratory growth: decreased
Species: Candida albicans SC5314
Database: Candida Genome Database phenotype annotations
Description: Growth while utilizing a nonfermentable carbon source.
Child terms with annotated genes: respiratory growth: decreased (glycerol) (3); respiratory growth: decreased (acetate) (1); respiratory growth: decreased (ethanol) (1)

Genes whose perturbation gives this phenotype (8):
- AOX1 (Aox1p): null, homozygous diploid, classical genetics, cyanide-resistant respiration is severely reduced PMID:11368790; null, homozygous diploid, classical genetics PMID:10383980
- AOX2 (Aox2p): null, homozygous diploid, classical genetics, cyanide-resistant respiration is severely reduced PMID:11368790
- CTA8 (stress-responsive transcription factor): repressible, heterozygous diploid, classical genetics, repressing conditions (doxycycline) PMID:27889440
- MAS1 (Mas1p): repressible, heterozygous diploid, classical genetics, repressing conditions (doxycycline), nonfermentable carbon s, doxycyclin-repressible tetO promoter PMID:29082232
- MAS2 (mitochondrial-processing protease subunit alpha): repressible, heterozygous diploid, classical genetics, repressing conditions (doxycycline), nonfermentable carbon s, doxycyclin-repressible tetO promoter PMID:29082232
- MSS2: null, homozygous diploid, classical genetics PMID:33427576
- SSN6 (transcription regulator): null, homozygous diploid, classical genetics, slow growth utilizing nonfermentable carbon sources acetate or lactate PMID:12581357
- TOR1 (phosphatidylinositol kinase-related protein kinase): reduction of function, heterozygous diploid, classical genetics, repressing conditions (+doxycycline) PMID:35687592

Further genes annotated to more specific terms (3):
- SUV3 (ATP-dependent RNA helicase)
- NDU1
- MSU1 (Msu1p)
